Relations of Homo sapiens RNU6-8 in curated interaction databases, through Pathway Commons

RNU6-8 interacts with TRIM25 (BioGRID) [PMID 29117863].